# caffeine

Organism: Homo sapiens
Source: DSigDB
Evidence: approved drug, ChEMBL activity

Targets (5):
- CYP2C19 (cytochrome P450 family 2 subfamily C member 19)
- CYP2D6 (cytochrome P450 family 2 subfamily D member 6 (gene/pseudogene))
- CYP3A4 (cytochrome P450 family 3 subfamily A member 4)
- CYP1A2 (cytochrome P450 family 1 subfamily A member 2)
- CYP2C9 (cytochrome P450 family 2 subfamily C member 9)
